Organism: Homo sapiens
Source: Enrichr library Rummagene signatures
Set type: gene sets mined from supplementary tables of open-access papers
Resource: https://rummagene.com/

Labelled down (293):
WDFY4, NACAD, CLDN11, ABCA2, N4BP3, FOLH1B, GPD1, TMEM121, HHIP, DLX1, PLPPR1, RNF125, P2RY13, MAL, DNAJB5, GNG10, PLEKHG3, CYB5R2, GPR34, SCD, PACSIN3, LMTK1, NEUROD6, ALPK3, ASPDH,
PLXNB3, CORT, SPATA2L, LST1, TMEM86A, RELN, DUSP2, CRTAC1, GJA4, OCEL1, SPHKAP, RELL2, GTF2IRD2B, APBB1IP, SST, MINAR1, NECTIN1, PNPLA3, RERGL, FOLR3, GPR37, CYBB, HTR2C, TMC6, NINJ2,
CDH24, PRSS27, MOBP, TBC1D2, HR, P2RY12, LTC4S, C1QC, APOC2, TSPAN15, MICALL1, MYL3, POLR2J3, C1QTNF2, VRK2, MCHR1, LBH, ERMN, LGI2, ANLN, PDE6B, PLP1, ARC, GAB3, ANKMY1,
CDC42EP1, ABCC12, SEPTIN4, EGR4, EPHB3, PCP4L1, FOLH1, KYAT3, SELENOP, NPY, TPPP3, POLR2J, LHX6, PLEKHH1, RUNX2, ZNF536, INPP5J, LIMS2, MYADML2, RBM3, CERCAM, CYTH4, ZNF593, BDNF, POLR2J2,
PACC1, S1PR5, GTF2IRD2, FOLR2, RASGRP3, TMEM88, DENND1C, SEMA3G, TRPC3, TNFSF10, ADAM28, CMKLR1, PCSK6, LDB3, TMC8, KNCN, ZDHHC9, CDK18, ST18, ENDOG, GPR3, NSDHL, CA14, VGF, CDC42EP2,
ADAMTS7, SOX10, CMTM5, BCHE, RNF128, ADARB2, SDHAF1, NALF2, CSF1R, TYMS, GJC2, MAGIX, BEST1, MFNG, GREB1L, PRKCQ, EBF4, NKX6-2, CPNE2, MPEG1, SEMA3E, SLC67A1, NFE2L3, HS3ST4, TF,
RENBP, NFKBIE, OPALIN, DLL3, SLC31A2, SLC38A5, VWC2, CUEDC1, RHBDL2, USH1C, TMCC3, RASAL1, TUBA1A, PLPP2, LRP2, TMEM125, VAMP8, MOG, DOCK10, CDH19, NKD1, LRRC56, SLC7A6OS, WAS, LIPE,
BIN2, ETV5, IL18, TRPC6, ARSA, NTN5, MARCHF4, LIPA, RGS10, RASSF5, MGAT5, FREM1, SYK, BOK, PRR18, MYO1D, RNASE1, EVI2A, CD22, CDR2L, ADCK1, DBNDD2, OLFML3, SLC16A11, CAPN3,
EGR1, C3, CNTN2, PRR5L, HSPA12B, PRIMA1, MSC, MBP, DOCK8, BEND4, GPIHBP1, NXPH3, GLDN, CHEK1, DPYSL5, PTGS1, ADAMTS19, LPCAT2, FAM131C, TPRN, AZGP1, CDKN1C, SNRPN, PAQR6, HLA-DMB,
AIF1, THOC5, ATP10B, DNAH17, CARNS1, GAD1, HACD1, RTKN, SLC32A1, TMEM63A, TMEM119, TMEM144, KCNAB3, ADAMTS4, MDH1B, SLC7A4, SH3TC2, PPP1R14A, KLK6, ENPP2, MAG, PARVG, GREM1, RHOG, TTYH2,
PDE11A, PLLP, CHADL, VAX1, DUSP6, NPHS1, NDE1, SEMA4D, ERBB3, HSPA2, NT5C, TLR5, ITGA2, CLEC2L, RNF212, SNURF, NOG, WDR86, HAPLN2, CNP, ADRA1D, SELPLG, COL4A5, NR4A1, CRHBP,
SLC15A3, OAZ3, FUT4, CNDP1, KCNH8, PENK, PTAFR, TAC1, FOXQ1, CLEC14A, TMC7, SPRY4, COL9A2, ELOVL1, VIP, PLD5, FLRT1, MS4A7

Gene set: PMC4002434-pone.0095875.s014.xls-cmpExprsSC NOR 9-Down
Study: PMC4002434
